# familial focal epilepsy with variable foci 3

Organism: Mus musculus
Source: Alliance of Genome Resources disease annotations
Evidence codes: IEA electronic annotation

A familial focal epilepsy with variable foci that has material basis in heterozygous mutation in the NPRL3 gene on chromosome 16p13.

Associated genes (1):
- Nprl3 (nitrogen permease regulator-like 3): implicated via orthology, IEA based on NPRL3 (Hsa), Nprl3 (Dme)

Identifier: DOID:0081423
Synonyms: FFEVF3; NPRL3-related condition
Parent terms: is a familial focal epilepsy with variable foci
